12434020
Homo sapiens, miEAA, miRBase Pubmed precursor

microRNAs (2):
- hsa-mir-15a
- hsa-mir-16-1
